GO term: Pyrin domain binding
Species: Bos taurus
Database: Gene Ontology annotations
Description: Binding to a Pyrin (PAAD/DAPIN) domain, a protein-protein interaction domain that has the same fold as the Death domain.
Identifier: GO:0032090
Synonyms: DAPIN domain binding; PAAD domain binding
Parent terms: is a protein domain specific binding
Aspect: molecular function
Evidence codes: IEA electronic annotation; ISS sequence or structural similarity

Genes annotated directly (1):
- PYCARD (PYD and CARD domain containing): enables, IEA; ISS
